LGALS2 (Homo sapiens): relations recorded in curated interaction databases

LGALS2 interacts with APP (BioGRID) [PMID 21832049]; CFTR (IntAct) [PMID 35156780]; IKBKG (IntAct/BioGRID) [PMID 20098747]; LGALS1 (BIND) [PMID 15476813]; LTA (BIND/IntAct/BioGRID/HPRD) [PMID 15129282]; NTAQ1 (IntAct/BioGRID) [PMID 32296183]; SDCBP (IntAct/BioGRID) [PMID 25416956, 30886144, 32296183]; SDCBP2 (IntAct/BioGRID) [PMID 25416956, 31515488, 32296183]; TRIM16 (BioGRID) [PMID 27693506]; TUBA1A (IntAct) [PMID 15129282]; TUBA1B (BioGRID) [PMID 15129282]; TUBA4A (HPRD) [PMID 15129282]; TUBB (BioGRID) [PMID 15129282]; UMOD (IntAct) [PMID 32045104].